Organism: Canis lupus familiaris
Source: Gene Ontology annotations
Aspect: biological process
Evidence codes: IEA electronic annotation

Genes annotated directly: involved in, IEA (12):
CEP55, CHRD, COLEC10, CTNNB1, EDNRA, FGFR2, FOXE1, GNA11, NOG, RIC1, SH3PXD2B, TGFB2

Further genes annotated to more specific terms (10):
LHX1, PDGFRA, TWIST1, EIF4A3, TIFAB, HOXA1, MTHFD1L, NEUROG1, NIPBL, TGFBR2

GO term: cranial skeletal system development
The process whose specific outcome is the progression of a cranial skeletal system over time, from its formation to the mature structure. The cranial skeletal system is the skeletal subdivision of the head, and includes the skull (cranium plus mandible), pharyngeal and/or hyoid apparatus.
Identifier: GO:1904888
Parent terms: is a animal gross anatomical part developmental process
Child terms with annotated genes: embryonic cranial skeleton morphogenesis (8); craniofacial suture morphogenesis (3)
